BHLHE40-AS1
Homo sapiens, miEAA, NPInter mature

microRNAs (7):
hsa-miR-185-3p, hsa-miR-330-3p, hsa-miR-4306, hsa-miR-4644, hsa-miR-495-3p, hsa-miR-5688, hsa-miR-7-2-3p
